Organism: Homo sapiens
Source: Harmonizome dataset Sanger Dependency Map Cancer Cell Line Proteomics
Set type: cell line
Association: gene-cell line associations by differential expression of genes across cell lines
Measurement: protein expression by mass spectrometry

Higher abundance (99):
- AARS2 (alanyl-tRNA synthetase 2, mitochondrial)
- ACO2 (aconitase 2)
- AGK (acylglycerol kinase)
- ALDH1A2 (aldehyde dehydrogenase 1 family member A2)
- ALDH1B1 (aldehyde dehydrogenase 1 family member B1)
- ALDH9A1 (aldehyde dehydrogenase 9 family member A1)
- ANKFY1 (ankyrin repeat and FYVE domain containing 1)
- ARSA (arylsulfatase A)
- ASAH1 (N-acylsphingosine amidohydrolase 1)
- ATP13A1 (ATPase 13A1)
- CCDC51 (coiled-coil domain containing 51)
- CDH26 (cadherin 26)
- CDK2 (cyclin dependent kinase 2)
- CDK9 (cyclin dependent kinase 9)
- CNP (2',3'-cyclic nucleotide 3' phosphodiesterase)
- CNST (consortin, connexin sorting protein)
- COA6 (cytochrome c oxidase assembly factor 6)
- CPOX (coproporphyrinogen oxidase)
- CPQ (carboxypeptidase Q)
- CTSA (cathepsin A)
- DEDD2 (death effector domain containing 2)
- DKC1 (dyskerin pseudouridine synthase 1)
- EARS2 (glutamyl-tRNA synthetase 2, mitochondrial)
- FASTKD5 (FASTK mitochondrial RNA regulator 5)
- FTSJ3 (FtsJ RNA 2'-O-methyltransferase 3)
- GAR1 (GAR1 ribonucleoprotein)
- GBA1 (glucosylceramidase beta 1)
- GLS (glutaminase)
- GLS2 (glutaminase 2)
- HEXA (hexosaminidase subunit alpha)
- HEXB (hexosaminidase subunit beta)
- IDH3G (isocitrate dehydrogenase (NAD(+)) 3 non-catalytic subunit gamma)
- IGSF8 (immunoglobulin superfamily member 8)
- LAMP2 (lysosome associated membrane protein 2)
- LEMD2 (LEM domain nuclear envelope protein 2)
- LONP1 (lon peptidase 1, mitochondrial)
- MAK16 (MAK16 homolog)
- MCAT (malonyl-CoA-acyl carrier protein transacylase)
- MIEF1 (mitochondrial elongation factor 1)
- MOSPD2 (motile sperm domain containing 2)
- MRM1 (mitochondrial rRNA methyltransferase 1)
- MRPS18B (mitochondrial ribosomal protein S18B)
- MRPS34 (mitochondrial ribosomal protein S34)
- MTX1 (metaxin 1)
- MYBBP1A (MYB binding protein 1a)
- NAGA (alpha-N-acetylgalactosaminidase)
- NDUFA10 (NADH:ubiquinone oxidoreductase subunit A10)
- NDUFA12 (NADH:ubiquinone oxidoreductase subunit A12)
- NDUFA13 (NADH:ubiquinone oxidoreductase subunit A13)
- NDUFA8 (NADH:ubiquinone oxidoreductase subunit A8)
- NDUFA9 (NADH:ubiquinone oxidoreductase subunit A9)
- NDUFB3 (NADH:ubiquinone oxidoreductase subunit B3)
- NDUFB4 (NADH:ubiquinone oxidoreductase subunit B4)
- NDUFB8 (NADH:ubiquinone oxidoreductase subunit B8)
- NDUFB9 (NADH:ubiquinone oxidoreductase subunit B9)
- NDUFS1 (NADH:ubiquinone oxidoreductase core subunit S1)
- NDUFS2 (NADH:ubiquinone oxidoreductase core subunit S2)
- NDUFS3 (NADH:ubiquinone oxidoreductase core subunit S3)
- NDUFS5 (NADH:ubiquinone oxidoreductase subunit S5)
- NDUFS7 (NADH:ubiquinone oxidoreductase core subunit S7)
- NDUFS8 (NADH:ubiquinone oxidoreductase core subunit S8)
- NDUFV1 (NADH:ubiquinone oxidoreductase core subunit V1)
- NEU1 (neuraminidase 1)
- NNT (nicotinamide nucleotide transhydrogenase)
- PARN (poly(A)-specific ribonuclease)
- PDCL (phosducin like)
- PDHA1 (pyruvate dehydrogenase E1 subunit alpha 1)
- PDK3 (pyruvate dehydrogenase kinase 3)
- PLBD2 (phospholipase B domain containing 2)
- PTRH2 (peptidyl-tRNA hydrolase 2)
- PYGB (glycogen phosphorylase B)
- QDPR (quinoid dihydropteridine reductase)
- RBMXL1 (RBMX like 1)
- RHOT2 (ras homolog family member T2)
- RNMT (RNA guanine-7 methyltransferase)
- RRP12 (ribosomal RNA processing 12 homolog)
- SCAMP3 (secretory carrier membrane protein 3)
- SCARB2 (scavenger receptor class B member 2)
- SCO1 (synthesis of cytochrome C oxidase 1)
- SCO2 (synthesis of cytochrome C oxidase 2)
- SGSH (N-sulfoglucosamine sulfohydrolase)
- SLC1A4 (solute carrier family 1 member 4)
- SLC25A4 (solute carrier family 25 member 4)
- SYNM (synemin)
- TEX10 (testis expressed 10)
- TFB2M (transcription factor B2, mitochondrial)
- TIMM13 (translocase of inner mitochondrial membrane 13)
- TIMM50 (translocase of inner mitochondrial membrane 50)
- TPP1 (tripeptidyl peptidase 1)
- TRIM2 (tripartite motif containing 2)
- TRMT10C (tRNA methyltransferase 10C, mitochondrial RNase P subunit)
- TRMU (tRNA mitochondrial 2-thiouridylase)
- TUFM (Tu translation elongation factor, mitochondrial)
- UQCRFS1 (ubiquinol-cytochrome c reductase, Rieske iron-sulfur polypeptide 1)
- UTP14A (UTP14A small subunit processome component)
- WDFY1 (WD repeat and FYVE domain containing 1)
- WDR18 (WD repeat domain 18)
- ZBTB18 (zinc finger and BTB domain containing 18)
- ZNF248 (zinc finger protein 248)

Lower abundance (97):
ABAT, ACTL6B, ANAPC16, ANKRD13A, ANKRD30B, APOB, ARHGAP26, ARHGAP36, ARHGEF16, ATAD2, AURKB, BASP1, BLOC1S4, BMP2K, BPIFB1, BRCA2, BST2, C8orf33, CAPG, CAVIN1, CD46, CDC123, CDK1, CENPV, CHAF1A,
CIB1, CIT, CNOT8, DENND5B, DPH5, ECE1, FGFRL1, FHL1, FUBP1, GET4, GINS3, GRPEL2, HMGCS2, HMGN1, HMGN2, IFT122, KIF21A, LOC105376559, MACROD1, MAD2L2, MAN1A2, MAP1A, MAP3K20, MARCKS, MAZ,
MKI67, MPPE1, MTMR6, MZT2B, NCAPH, NCOA1, NFKB2, NUMBL, OTUD6B, PBDC1, PCYT1B, PFKFB3, PODXL, PPM1B, PPP1R14B, PPP3CC, PPP6R3, PRC1, PTGS2, PTPN2, RNF130, RNF181, RPL36AP9, RPP25L, SCAF11,
SCAF4, SEMA4B, SFT2D3, SIDT1, SLBP, SLC2A1, SLC7A1, SLCO4A1, SPC24, SUMO1, TFPT, THUMPD3, TK1, TPM2, TRDN, TSPAN13, TUB, UCHL1, VAMP2, WAC, WASF2, ZDHHC20

Gene set: LB373-MEL-D
Link: https://cellmodelpassports.sanger.ac.uk/passports/SIDM00184
